microRNA set: NONMMUG025578
Species: Mus musculus
Database: miEAA, NPInter mature

microRNAs (3):
mmu-miR-331-3p, mmu-miR-339-5p, mmu-miR-615-3p
